# Finnish type amyloidosis

Organism: Xenopus laevis
Source: Alliance of Genome Resources disease annotations
Evidence codes: IEA electronic annotation

An amyloidosis that is characterized by abnormal deposits of amyloid protein that mainly affect the eyes, nerves and skin and has material basis in mutations in the gelsolin gene (GSN), and has symptom corneal lattice dystrophy, has symptom bilateral facial paralysis, has symptom cutis laxa.

Associated genes (2):
- gsn.L (gelsolin L homeolog): implicated via orthology, IEA based on GSN (Hsa)
- gsn.S (gelsolin S homeolog): implicated via orthology, IEA based on GSN (Hsa)

Identifier: DOID:0050637
Synonyms: AGel amyloidosis; amyloid cranial neuropathy with lattice corneal dystrophy; amyloidosis 5; amyloidosis due to mutant gelsolin; amyloidosis V; cerebral amyloid angiopathy, GSN-related
Parent terms: is a primary cutaneous amyloidosis; is a lattice corneal dystrophy
